Organism: Xenopus tropicalis
Source: Alliance of Genome Resources disease annotations
Evidence codes: IEA electronic annotation

Associated genes (3):
- sod1 (superoxide dismutase 1): implicated via orthology, IEA based on SOD1 (Hsa)
- usp14 (ubiquitin specific peptidase 14): implicated via orthology, IEA based on UBP6 (Sce)
- prnp: implicated via orthology, IEA based on PRNP (Hsa), Prnp (Mmu)

Further genes annotated to more specific terms (16):
eif2ak2, galc, gucy1b1, LOC100494223, mapt, mhc2-dab, nefh, nefl, pkr2, pkr3, ptgs1, ptgs2, serpina3, snca, stx1a, ywhag

Disease: prion disease
A brain disease that is characterized by brain damage resulting from the abnormal folding, clumping and accumulation of cellular proteins in the brain induced by prion proteins.
Identifier: DOID:649
Synonyms: Prion-Associated Disorders; prion disease pathway; prion diseases; Prion Induced Disorder; Prion-Induced Disorders; Prion Protein Disease
Parent terms: is a neurodegenerative disease; is a Central Nervous System Infections; is a brain disease
Child terms with annotated genes: fatal familial insomnia (2); Huntington's disease-like 1 (1); Creutzfeldt-Jakob disease (17); Gerstmann-Straussler-Scheinker syndrome (1); scrapie (1); kuru (1)
